# Brugada syndrome 7

Organism: Danio rerio
Source: Alliance of Genome Resources disease annotations
Evidence codes: IEA electronic annotation

A Brugada syndrome that has material basis in heterozygous mutation in the SCN3B gene on chromosome 11q24.

Associated genes (1):
- scn3b (sodium channel, voltage-gated, type III, beta): implicated via orthology, IEA based on SCN3B (Hsa)

Identifier: DOID:0110224
Synonyms: BRGDA7; SCN3B-RELATED CONDITION
Parent terms: is a Brugada syndrome; is a familial atrial fibrillation; is a autosomal dominant disease
